Disease: postaxial acrofacial dysostosis
Species: Homo sapiens
Database: Alliance of Genome Resources disease annotations
Description: A syndrome characterized by severe micrognathia, cleft lip and/or palate, hypoplasia or aplasia of the postaxial elements of the limbs, coloboma of the eyelids, cup-shaped ears, and supernumerary nipples that has material basis in homozygous or compound heterozygous mutation in DHODH on 16q22.2.
Identifier: DOID:0111259
Synonyms: acrofacial dysostosis, Genee-Wiedmann type; DHODH-RELATED CONDITION; Genee-Wiedemann acrofacial dysostosis; Genee-Wiedemann syndrome; mandibulfacial dysostosis with postaxial limb anomalies; Miller syndrome
Parent terms: is a autosomal recessive disease; is a syndrome; is a Micrognathism; is a Congenital Limb Deformities; is a Multiple Abnormalities; is a Mandibulofacial Dysostosis
Evidence codes: IAGP association of genotype and phenotype

Associated genes (1):
- DHODH (dihydroorotate dehydrogenase (quinone)): implicated, IAGP
